Organism: Danio rerio
Source: Gene Ontology annotations
Aspect: biological process
Evidence codes: IBA biological aspect of ancestor; IEA electronic annotation; IGI genetic interaction

Genes annotated directly (2):
- cxcr3.2 (C-X-C motif chemokine receptor 3, tandem duplicate 2): acts upstream of or within, IGI with cxcl11.6, ZFIN:ZDB-GENO-150616-5 PMID:25573892; IGI with cxcl11.1, ZFIN:ZDB-GENO-150616-5 PMID:25573892
- cxcl8b.1 (C-X-C motif chemokine ligand 8b, tandem duplicate 1): involved in, IBA

Genes annotated directly: involved in, IEA (29):
ackr3a, ackr4a, ackr4b, ccr11.1, ccr12a, ccr12b.1, ccr12b.2, ccr2, ccr6a, ccr6b, ccr8.1, ccr8.2, ccr9a, ccr9b, cxcr1, cxcr2, cxcr3.1, cxcr3.3, cxcr5, gpr75, rxfp3.2a, rxfp3.3a1, rxfp3.3a2, rxfp3.3a3, si:cabz01093077.1,
si:ch211-207g17.3, xcr1a.1, xcr1b.1, xcr1b.3

Further genes annotated to more specific terms (1):
sh2b3

GO term: chemokine-mediated signaling pathway
The series of molecular signals initiated by a chemokine binding to its receptor on the surface of a target cell, and ending with the regulation of a downstream cellular process, e.g. transcription.
Identifier: GO:0070098
Synonyms: chemokine-mediated signalling pathway
Parent terms: is a G protein-coupled receptor signaling pathway; is a cytokine-mediated signaling pathway; part of cellular response to chemokine
Child terms with annotated genes: thrombopoietin-mediated signaling pathway (1)
